Organism: Homo sapiens
Source: miEAA, GO Annotations indirect mature

microRNAs (306):
hsa-let-7a-2-3p, hsa-let-7b-5p, hsa-let-7e-5p, hsa-let-7g-3p, hsa-let-7g-5p, hsa-miR-100-5p, hsa-miR-103a-3p, hsa-miR-106a-3p, hsa-miR-106a-5p, hsa-miR-106b-5p, hsa-miR-107, hsa-miR-1179, hsa-miR-1183, hsa-miR-1200, hsa-miR-1207-5p, hsa-miR-122-3p, hsa-miR-1224-3p, hsa-miR-1228-3p, hsa-miR-1236-3p, hsa-miR-1237-3p, hsa-miR-124-3p, hsa-miR-1247-3p, hsa-miR-1248, hsa-miR-1271-3p, hsa-miR-1273h-5p,
hsa-miR-1281, hsa-miR-129-5p, hsa-miR-1301-5p, hsa-miR-1304-3p, hsa-miR-1307-3p, hsa-miR-141-5p, hsa-miR-142-3p, hsa-miR-148a-3p, hsa-miR-148b-3p, hsa-miR-149-3p, hsa-miR-150-5p, hsa-miR-153-3p, hsa-miR-155-5p, hsa-miR-17-5p, hsa-miR-181b-5p, hsa-miR-181d-5p, hsa-miR-186-3p, hsa-miR-18a-3p, hsa-miR-1909-3p, hsa-miR-191-3p, hsa-miR-1911-3p, hsa-miR-1913, hsa-miR-1915-3p, hsa-miR-192-5p, hsa-miR-193a-3p,
hsa-miR-193b-3p, hsa-miR-196a-3p, hsa-miR-197-3p, hsa-miR-1976, hsa-miR-200a-3p, hsa-miR-205-5p, hsa-miR-20a-5p, hsa-miR-20b-5p, hsa-miR-21-5p, hsa-miR-212-5p, hsa-miR-214-5p, hsa-miR-215-5p, hsa-miR-218-5p, hsa-miR-219a-1-3p, hsa-miR-22-3p, hsa-miR-221-3p, hsa-miR-23b-3p, hsa-miR-25-3p, hsa-miR-26b-5p, hsa-miR-302a-3p, hsa-miR-302b-3p, hsa-miR-302b-5p, hsa-miR-302c-3p, hsa-miR-302d-3p, hsa-miR-302d-5p,
hsa-miR-302e, hsa-miR-3065-5p, hsa-miR-30b-3p, hsa-miR-3149, hsa-miR-3152-3p, hsa-miR-3160-3p, hsa-miR-3174, hsa-miR-3177-5p, hsa-miR-3190-5p, hsa-miR-3192-5p, hsa-miR-32-5p, hsa-miR-320a-3p, hsa-miR-324-3p, hsa-miR-328-3p, hsa-miR-34a-5p, hsa-miR-3613-3p, hsa-miR-363-3p, hsa-miR-367-3p, hsa-miR-3672, hsa-miR-3675-3p, hsa-miR-3677-5p, hsa-miR-3680-3p, hsa-miR-3685, hsa-miR-3689a-3p, hsa-miR-3689b-3p,
hsa-miR-3689c, hsa-miR-3689d, hsa-miR-371a-5p, hsa-miR-371b-5p, hsa-miR-372-3p, hsa-miR-372-5p, hsa-miR-373-3p, hsa-miR-373-5p, hsa-miR-374c-3p, hsa-miR-377-5p, hsa-miR-378a-5p, hsa-miR-384, hsa-miR-3925-3p, hsa-miR-3926, hsa-miR-3934-5p, hsa-miR-4252, hsa-miR-4267, hsa-miR-4275, hsa-miR-4279, hsa-miR-4284, hsa-miR-4294, hsa-miR-4321, hsa-miR-4324, hsa-miR-4325, hsa-miR-4424,
hsa-miR-4433b-3p, hsa-miR-4436a, hsa-miR-4454, hsa-miR-4460, hsa-miR-4485-5p, hsa-miR-4487, hsa-miR-4509, hsa-miR-450b-5p, hsa-miR-452-3p, hsa-miR-4537, hsa-miR-455-3p, hsa-miR-4635, hsa-miR-4638-5p, hsa-miR-4645-5p, hsa-miR-4668-5p, hsa-miR-4673, hsa-miR-4676-5p, hsa-miR-4682, hsa-miR-4684-5p, hsa-miR-4691-5p, hsa-miR-4699-3p, hsa-miR-4707-3p, hsa-miR-4708-3p, hsa-miR-4710, hsa-miR-4712-5p,
hsa-miR-4722-3p, hsa-miR-4724-5p, hsa-miR-4726-3p, hsa-miR-4727-3p, hsa-miR-4728-5p, hsa-miR-4731-5p, hsa-miR-4733-3p, hsa-miR-4735-5p, hsa-miR-4742-5p, hsa-miR-4744, hsa-miR-4757-5p, hsa-miR-4763-3p, hsa-miR-4772-3p, hsa-miR-4775, hsa-miR-4778-3p, hsa-miR-4786-5p, hsa-miR-4793-5p, hsa-miR-4798-5p, hsa-miR-490-3p, hsa-miR-493-3p, hsa-miR-498-5p, hsa-miR-5000-3p, hsa-miR-507, hsa-miR-508-5p, hsa-miR-5089-5p,
hsa-miR-512-3p, hsa-miR-513c-5p, hsa-miR-514b-5p, hsa-miR-5193, hsa-miR-5196-3p, hsa-miR-519d-3p, hsa-miR-520a-3p, hsa-miR-520b-3p, hsa-miR-520c-3p, hsa-miR-520d-3p, hsa-miR-520e-3p, hsa-miR-520g-3p, hsa-miR-520h, hsa-miR-526b-3p, hsa-miR-526b-5p, hsa-miR-544b, hsa-miR-548a-3p, hsa-miR-548ae-3p, hsa-miR-548ah-3p, hsa-miR-548aj-3p, hsa-miR-548am-3p, hsa-miR-548aq-3p, hsa-miR-548ar-3p, hsa-miR-548av-3p, hsa-miR-548az-3p,
hsa-miR-548e-3p, hsa-miR-548f-3p, hsa-miR-548j-3p, hsa-miR-548s, hsa-miR-548u, hsa-miR-548x-3p, hsa-miR-550a-3-5p, hsa-miR-550a-5p, hsa-miR-557, hsa-miR-5571-3p, hsa-miR-558, hsa-miR-5589-5p, hsa-miR-564, hsa-miR-5690, hsa-miR-571, hsa-miR-575, hsa-miR-590-3p, hsa-miR-595, hsa-miR-6072, hsa-miR-6073, hsa-miR-6086, hsa-miR-616-5p, hsa-miR-619-5p, hsa-miR-630, hsa-miR-642a-3p,
hsa-miR-642b-3p, hsa-miR-648, hsa-miR-6499-3p, hsa-miR-6502-5p, hsa-miR-6506-5p, hsa-miR-6514-3p, hsa-miR-6515-3p, hsa-miR-6516-5p, hsa-miR-652-3p, hsa-miR-660-3p, hsa-miR-670-3p, hsa-miR-6722-3p, hsa-miR-6727-3p, hsa-miR-6741-3p, hsa-miR-6744-3p, hsa-miR-6746-5p, hsa-miR-6747-3p, hsa-miR-6749-3p, hsa-miR-6753-5p, hsa-miR-6764-5p, hsa-miR-6767-3p, hsa-miR-6771-3p, hsa-miR-6771-5p, hsa-miR-6778-3p, hsa-miR-6779-5p,
hsa-miR-6780a-5p, hsa-miR-6785-5p, hsa-miR-6790-3p, hsa-miR-6791-3p, hsa-miR-6792-3p, hsa-miR-6798-5p, hsa-miR-6799-5p, hsa-miR-6807-5p, hsa-miR-6808-5p, hsa-miR-6809-5p, hsa-miR-6811-3p, hsa-miR-6813-3p, hsa-miR-6819-3p, hsa-miR-6821-3p, hsa-miR-6829-3p, hsa-miR-6840-3p, hsa-miR-6847-3p, hsa-miR-6849-3p, hsa-miR-6851-5p, hsa-miR-6858-3p, hsa-miR-6864-3p, hsa-miR-6868-3p, hsa-miR-6870-3p, hsa-miR-6872-3p, hsa-miR-6877-3p,
hsa-miR-6878-3p, hsa-miR-6881-3p, hsa-miR-6883-5p, hsa-miR-6890-3p, hsa-miR-6891-3p, hsa-miR-6893-5p, hsa-miR-7106-5p, hsa-miR-7161-5p, hsa-miR-764, hsa-miR-766-3p, hsa-miR-769-5p, hsa-miR-770-5p, hsa-miR-7703, hsa-miR-7847-3p, hsa-miR-7851-3p, hsa-miR-7854-3p, hsa-miR-7855-5p, hsa-miR-7975, hsa-miR-7977, hsa-miR-8084, hsa-miR-874-5p, hsa-miR-877-3p, hsa-miR-891a-3p, hsa-miR-891b, hsa-miR-921,
hsa-miR-92a-1-5p, hsa-miR-92a-3p, hsa-miR-92b-3p, hsa-miR-93-5p, hsa-miR-940, hsa-miR-96-5p

microRNA set: positive regulation of DNA ligation (GO:0051106)
